Biotin
Homo sapiens, Harmonizome dataset HMDB Metabolites of Enzymes

An organic heterobicyclic compound that consists of 2-oxohexahydro-1H-thieno[3,4-d]imidazole having a valeric acid substituent attached to the tetrahydrothiophene ring. The parent of the class of biotins. (Chemical Entities of Biological Interest Ontology, CHEBI_15956)

Link: http://www.hmdb.ca/metabolites/HMDB00030
Set type: metabolite
Association: protein-metabolite associations by manual literature curation
Measurement: association by literature curation

Genes (11):
- ACACA (acetyl-CoA carboxylase alpha)
- ACACB (acetyl-CoA carboxylase beta)
- BTD (biotinidase)
- CYP1B1 (cytochrome P450 family 1 subfamily B member 1)
- HLCS (holocarboxylase synthetase)
- MCCC1 (methylcrotonyl-CoA carboxylase subunit 1)
- MCCC2 (methylcrotonyl-CoA carboxylase subunit 2)
- PC (pyruvate carboxylase)
- PCCA (propionyl-CoA carboxylase subunit alpha)
- PCCB (propionyl-CoA carboxylase subunit beta)
- SLC5A6 (solute carrier family 5 member 6)
